Organism: Homo sapiens
Source: miEAA, NPInter precursor

microRNAs (1):
hsa-mir-320a

microRNA set: EPM2AIP1
